# positive regulation of transforming growth factor beta receptor signaling pathway

Organism: Homo sapiens
Source: miEAA, miRPathDB GO Biological process mature

microRNAs (10):
hsa-miR-145-5p, hsa-miR-27a-3p, hsa-miR-574-3p, hsa-miR-452-5p, hsa-miR-5003-5p, hsa-miR-26a-5p, hsa-miR-182-5p, hsa-miR-144-3p, hsa-miR-181d-5p, hsa-miR-604
